Miyoshi muscular dystrophy
Homo sapiens, Rat Genome Database disease ontology annotations

A distal myopathy that is characterized by autosomal recessive inheritance of distal muscle weakness in the upper and lower limbs that spares the intrinsic muscles of the hands and has onset in young adulthood.

Identifier: DOID:0070198
Synonyms: distal muscular dystrophy, late onset, autosomal recessive; Miyoshi distal myopathy; Miyoshi myopathy
Parent terms: is a distal myopathy; is a muscular atrophy
Child terms with annotated genes: Miyoshi muscular dystrophy 1 (2); Miyoshi muscular dystrophy 3 (3)
Evidence codes: EXP inferred from experiment; IAGP association of genotype and phenotype

Genes annotated directly (2):
- ANO5 (anoctamin 5): IAGP from ClinVar PMID:25741868
- DYSF (dysferlin): EXP from CTD PMID:15535137; IAGP from ClinVar PMID:24033266; IAGP from ClinVar PMID:25741868

Further genes annotated to more specific terms (3):
LAMA4, PIP5K1C, TNNI3
